# X-linked deafness 1

Organism: Rattus norvegicus
Source: Rat Genome Database disease ontology annotations
Evidence codes: ISO sequence orthology; ISS sequence or structural similarity

An X-linked nonsyndromic deafness characterized by congenital profound sensorineural hearing loss in males and mild to moderate high-frequency hearing loss in heterozygous females that has material basis in mutation in the PRPS1 gene on chromosome Xq22.3.

Genes annotated directly (1):
- Prps1 (phosphoribosyl pyrophosphate synthetase 1): ISO from CTD; ISO from OMIM; ISO from ClinVar PMID:20021999; 2 more

Identifier: DOID:0111739
Synonyms: DFN2; DFNX1; hearing loss, X-linked 1; X-linked deafness 2, sensorineural congenital
Parent terms: is a X-linked nonsyndromic deafness
